Organism: Homo sapiens
Source: Enrichr library COMPARTMENTS Curated 2025
Set type: proteins located in a subcellular compartment
Resource: https://compartments.jensenlab.org/Search

Genes (36):
- HLA-A (major histocompatibility complex, class I, A)
- ALG8 (ALG8 alpha-1,3-glucosyltransferase)
- HLA-C (major histocompatibility complex, class I, C)
- HLA-DRB1 (major histocompatibility complex, class II, DR beta 1)
- SPPL2C (signal peptide peptidase like 2C)
- BDH1 (3-hydroxybutyrate dehydrogenase 1)
- HLA-DRB3 (major histocompatibility complex, class II, DR beta 3)
- HLA-DQA2 (major histocompatibility complex, class II, DQ alpha 2)
- ALG10B (ALG10 alpha-1,2-glucosyltransferase B)
- ALG3 (ALG3 alpha-1,3- mannosyltransferase)
- CD74 (CD74 molecule)
- HLA-F (major histocompatibility complex, class I, F)
- NDUFAF5 (NADH:ubiquinone oxidoreductase complex assembly factor 5)
- HLA-DRB5 (major histocompatibility complex, class II, DR beta 5)
- HLA-DPA1 (major histocompatibility complex, class II, DP alpha 1)
- HM13 (histocompatibility minor 13)
- HSPA8 (heat shock protein family A (Hsp70) member 8)
- COA8 (cytochrome c oxidase assembly factor 8)
- SPPL3 (signal peptide peptidase like 3)
- TAPBP (TAP binding protein)
- HLA-B (major histocompatibility complex, class I, B)
- SPPL2B (signal peptide peptidase like 2B)
- HLA-G (major histocompatibility complex, class I, G)
- HLA-E (major histocompatibility complex, class I, E)
- BCAP31 (B cell receptor associated protein 31)
- ALG6 (ALG6 alpha-1,3-glucosyltransferase)
- SPPL2A (signal peptide peptidase like 2A)
- HLA-DQA1 (major histocompatibility complex, class II, DQ alpha 1)
- DNAJC19 (DnaJ heat shock protein family (Hsp40) member C19)
- HLA-DQB2 (major histocompatibility complex, class II, DQ beta 2)
- CALR (calreticulin)
- ALG12 (ALG12 alpha-1,6-mannosyltransferase)
- HLA-DRA (major histocompatibility complex, class II, DR alpha)
- CANX (calnexin)
- PRKD2 (protein kinase D2)
- ALG9 (ALG9 alpha-1,2-mannosyltransferase)

Set: LUMENAL SIDE OF MEMBRANE
